Hypervalinemia
Homo sapiens, Human Phenotype Ontology gene annotations

The concentration of valine in the blood circulation is above the upper limit of normal.

Identifier: HP:0010910
Synonyms: Elevated valine concentration; Elevated valine level; Elevated valine level in blood; High blood valine concentration; Increased valine concentration; Increased valine level
Parent terms: is a Abnormal circulating valine concentration

Genes with this phenotype in their diseases (4):
- BCKDHB (branched chain keto acid dehydrogenase E1 subunit beta): maple syrup urine disease type 1B (OMIM:620698, 2/2)
- BCAT2 (branched chain amino acid transaminase 2): hypervalinemia and hyperleucine-isoleucinemia (OMIM:618850, 1/1)
- ATP5F1B (ATP synthase F1 subunit beta): hypermetabolism due to uncoupled mitochondrial oxidative phosphorylation 2 (OMIM:620085, 2/2)
- MICU1 (mitochondrial calcium uptake 1): proximal myopathy with extrapyramidal signs (OMIM:615673, 1/1)
